calcein AM
Homo sapiens, Harmonizome dataset CTD Gene-Chemical Interactions

An organooxygen compound that has formula C46H46N2O23. (Chemical Entities of Biological Interest Ontology, CHEBI_3303)

Link: http://ctdbase.org/detail.go?type=chem&acc=C085925
Set type: chemical
Association: gene-chemical associations by manual literature curation
Measurement: association by literature curation

Genes (7):
- ABCC4 (ATP binding cassette subfamily C member 4 (PEL blood group))
- ABCC2 (ATP binding cassette subfamily C member 2)
- ABCB1 (ATP binding cassette subfamily B member 1)
- ABCC6 (ATP binding cassette subfamily C member 6)
- ABCB11 (ATP binding cassette subfamily B member 11)
- ABCC1 (ATP binding cassette subfamily C member 1 (ABCC1 blood group))
- ABCC3 (ATP binding cassette subfamily C member 3)
